GO term: B cell costimulation
Species: Homo sapiens
Database: Gene Ontology annotations
Description: The process of providing, via surface-bound receptor-ligand pairs, a second, antigen-independent, signal in addition to that provided by the B cell receptor to augment B cell activation.
Identifier: GO:0031296
Synonyms: B cell co-stimulation; B lymphocyte co-stimulation; B lymphocyte costimulation; B-cell co-stimulation; B-cell costimulation; B-lymphocyte co-stimulation
Parent terms: is a lymphocyte costimulation; is a positive regulation of B cell activation
Aspect: biological process
Evidence codes: IBA biological aspect of ancestor; IMP mutant phenotype

Genes annotated directly (2):
- CD320 (CD320 molecule): involved in, IMP PMID:10727470
- TNFRSF13C (TNF receptor superfamily member 13C): involved in, IBA
